tRNA pseudouridine synthase activity
Homo sapiens, Gene Ontology annotations

Catalysis of the reaction: tRNA uridine = tRNA pseudouridine. Conversion of uridine in a tRNA molecule to pseudouridine by rotation of the C1'-N-1 glycosidic bond of uridine in RNA to a C1'-C5.

Identifier: GO:0106029
Synonyms: transfer ribonucleate pseudouridine synthetase activity; transfer RNA pseudouridine synthetase activity; tRNA-pseudouridine synthase activity; tRNA-uridine isomerase activity; tRNA-uridine uracilmutase activity
Parent terms: is a pseudouridine synthase activity; is a catalytic activity, acting on a tRNA
Child terms with annotated genes: tRNA pseudouridine(38-40) synthase activity (2); tRNA pseudouridine(55) synthase activity (3); tRNA pseudouridine(13) synthase activity (1); tRNA pseudouridine(32) synthase activity (1); tRNA pseudouridine(31) synthase activity (1); mitochondrial tRNA pseudouridine(27/28) synthase activity (1); tRNA pseudouridine(38/39) synthase activity (1)
Aspect: molecular function
Evidence codes: EXP inferred from experiment; IBA biological aspect of ancestor; IDA direct assay; IEA electronic annotation

Genes annotated directly (9):
- RPUSD4 (RNA pseudouridine synthase D4): enables, IEA
- TRUB1 (TruB pseudouridine synthase family member 1): enables, EXP PMID:32926445; IEA
- PUS10 (pseudouridine synthase 10): enables, IDA PMID:30530625; IDA (occurs in cytoplasm) PMID:31819270; IEA
- PUS1 (pseudouridine synthase 1): enables, IBA; IEA
- PUS3 (pseudouridine synthase 3): enables, IBA
- PUS7 (pseudouridine synthase 7): enables, EXP PMID:29628141; EXP PMID:34718722; IEA
- PUSL1 (pseudouridine synthase like 1): enables, IBA
- RPUSD2 (RNA pseudouridine synthase domain containing 2): enables, IDA PMID:41136621
- RPUSD1 (RNA pseudouridine synthase domain containing 1): enables, IDA PMID:41136621

Shown not to apply (1):
- RPUSD3 (RNA pseudouridine synthase D3): enables, IDA PMID:41136621; IDA PMID:41698914

Further genes annotated to more specific terms (1):
TRUB2
